# calcium channel activity

Organism: Pseudomonas aeruginosa PAO1
Source: Gene Ontology annotations
Aspect: molecular function
Evidence codes: IBA biological aspect of ancestor

Enables the energy-independent facilitated diffusion of a calcium ion through a transmembrane aqueous pore or channel.

Genes annotated directly (2):
- PA1190 (hypothetical protein): enables, IBA
- PA2604 (hypothetical protein): enables, IBA

Identifier: GO:0005262
Parent terms: is a monoatomic cation channel activity; is a calcium ion transmembrane transporter activity
